Organism: Homo sapiens
Source: Gene Ontology annotations
Aspect: biological process
Evidence codes: IEA electronic annotation; IMP mutant phenotype; ISS sequence or structural similarity

Genes annotated directly (3):
- MAP2 (microtubule associated protein 2): involved in, ISS (occurs in sensory neuron of dorsal root ganglion; regulates transport of endolysosome; has target end location neuronal cell body)
- HAP1 (huntingtin associated protein 1): involved in, ISS; IEA
- LAMP1 (lysosome associated membrane protein 1): involved in, IMP PMID:23632890

Further genes annotated to more specific terms (5):
- FEZ1 (fasciculation and elongation protein zeta 1)
- STK11 (serine/threonine kinase 11)
- BORCS5 (BLOC-1 related complex subunit 5)
- TRIM58 (tripartite motif containing 58)
- TRIM46 (tripartite motif containing 46)

GO term: regulation of organelle transport along microtubule
Any process that modulates the frequency, rate or extent of organelle transport along microtubule.
Identifier: GO:1902513
Synonyms: regulation of microtubule-based organelle localization
Parent terms: is a regulation of intracellular transport; is a regulation of microtubule-based movement
Regulates: regulates organelle transport along microtubule
Child terms with annotated genes: regulation of anterograde axonal transport of mitochondrion (1); regulation of vesicle transport along microtubule (4); regulation of nuclear migration along microtubule (1)
